# rpb1

Organism: Homo sapiens
Source: Harmonizome dataset GeneRIF Biological Term Annotations
Set type: biological term
Association: gene-biological term associations from literature-supported statements describing functions of genes
Measurement: association by literature curation

Genes (9):
EGLN2, GTF2F1, RECQL5, POLR2M, SRSF3, TP53, POLR2A, EGLN1, VHL
